# PNMA8B

Organism: Homo sapiens
Source: miEAA, miRTarBase mature

microRNAs (52):
hsa-miR-6738-5p hsa-miR-650 hsa-miR-6887-3p hsa-miR-3184-5p hsa-miR-6806-5p hsa-miR-4710 hsa-miR-485-5p hsa-miR-6784-5p hsa-miR-329-3p hsa-miR-6782-5p hsa-miR-6884-5p hsa-miR-6789-3p hsa-miR-6798-5p hsa-miR-6836-5p hsa-miR-125a-3p hsa-miR-4651 hsa-miR-6769a-5p hsa-miR-4731-5p hsa-miR-34b-5p hsa-miR-449c-5p hsa-miR-6734-5p hsa-miR-8485 hsa-miR-940 hsa-miR-6511a-5p hsa-miR-608
hsa-miR-2682-5p hsa-miR-1910-3p hsa-miR-181a-2-3p hsa-miR-1470 hsa-miR-423-5p hsa-miR-1207-5p hsa-miR-363-5p hsa-miR-6880-5p hsa-miR-4640-3p hsa-miR-6745 hsa-miR-6786-5p hsa-miR-7847-3p hsa-miR-4443 hsa-miR-3612 hsa-miR-6736-3p hsa-miR-1914-3p hsa-miR-5194 hsa-miR-6769b-5p hsa-miR-552-3p hsa-miR-6893-5p hsa-miR-4505 hsa-miR-4763-3p hsa-miR-6509-3p hsa-miR-5787 hsa-miR-362-3p
hsa-miR-6132 hsa-miR-6808-5p
